Organism: Homo sapiens
Source: Harmonizome dataset CCLE Cell Line Proteomics
Set type: cell line
Association: gene-cell line associations by differential expression of genes across cell lines
Measurement: protein expression by mass spectrometry

Genes (332):
ENDOD1, FCHSD2, FYN, ACIN1, STARD10, TRAPPC8, DEAF1, ACOT11, TAF2, DPAGT1, NGFR, PLCD3, POC5, RAPH1, POLR1E, ZNF639, AKT2, ZC3HAV1, BCAR1, ABHD12, EMC3, CXXC5, RBM8A, CD55, TMPO,
FBXW11, CDCA5, KIF20B, PDRG1, SEC31A, SAC3D1, ANTKMT, BRD3, EYA3, MRPL23, CCDC57, ARID4B, FERMT3, LEF1, ITPRID2, REEP3, EMG1, DPF2, ATM, PPP4R3B, FBXO5, DCP2, MRPL40, AMPH, PEDS1,
SARS1, PPP1R3D, RNLS, EDIL3, RNF7, SURF6, LMBR1, STN1, ANKH, CERS2, CEMIP, NAPRT, AGO2, LRG1, GDI2, NNMT, ALKBH3, MRPS17, VPS52, USP33, SGCE, DDX19B, GLRX2, CKAP2L, TM7SF2,
PSMA6, ELP6, TTC39C, SYNE1, NCAPG, DNAJC16, DMAC2L, A2M, ATP2B1, ABCD1, E2F5, RAPGEF6, TADA3, PDE4D, DAPK3, WDR36, ZNHIT3, HLA-A, ABCD4, MCEE, MRPL37, CHMP4A, FKBP2, RBM17, IFT46,
TEFM, TCEA2, MYO6, NOS3, CYP51A1, SYNJ2BP, HNRNPA3, EEPD1, LRRC20, ETFB, GLUL, TTC39B, NDUFB8, LSAMP, GGH, KIF20A, RAB3GAP2, MTERF3, TMX4, LCORL, HNRNPA2B1, PTPRA, UBA52, KLHDC4, DPH6,
PAFAH1B1, ALDH1A2, GBA2, PMS1, RAP1GDS1, TWF2, SNRNP200, TMEM230, ATAD2B, FRMD4A, TIMM44, GOLGA7, DDX49, EFTUD2, ZNF638, SMC1A, ARF4, MCUB, RPL26, RAB13, SOX9, NFKBIL1, ZNF703, MCOLN1, KRT81,
ARHGAP32, IFT52, FBXO21, MRPL28, FOXA1, ZNF414, VDAC1, PPM1F, KRT15, PEAK1, DAGLB, DST, PCBP4, HNRNPH2, PUS3, ZFHX4, HMBS, MTCL1, DGCR8, SGSM3, COA1, TCTN3, RPL31, WIPI1, PDLIM1,
EXO1, SLIRP, RNF138, EIF4G1, GOLGB1, SAFB, PANK2, ATG5, NRDE2, SCP2, DYM, NOVA2, RBMX, RB1CC1, ANKRD13D, AP2B1, TIMMDC1, CTNNBIP1, SMURF2, PIMREG, TRIM5, DIS3, GBA1LP, NUP153, TFE3,
AATF, MAGEC2, NIT1, SH3GL1, SEC23IP, PAPSS1, TRAPPC9, RNASEH2C, PEX2, POLR1H, RMI1, SRRM2, PHF20L1, LPP, ASPH, CD40, ARFGEF3, RTN4R, CD70, DAZAP1, APOBR, VTN, OSTM1, ATP7A, H2BC14,
SUZ12, PIGT, NSUN3, UBA2, ITFG2, MOCS1, SCEL, EMC10, TLK1, RBM42, IMPDH2, DCAF6, MYH10, HDAC9, GLOD4, PTPRJ, EPHB3, KPNB1, THEM4, CELF2, CARS1, ANXA2, NDUFB1, NAMPT, TMX2,
CHCHD7, IL1RN, AFF3, AKNA, CRTC2, MAP3K20, NUDT4, LRP6, S100A10, ZMYND11, RC3H1, ADD2, WDR81, FZD1, DCD, SNRPA, MIS18A, ATP6V1B1, MICAL1, NDOR1, QKI, ARHGAP27, OCRL, MTG2, TCEAL4,
INPP5A, CDKL5, PHF5A, RPL35A, IKBIP, LIN52, TTC14, RACK1, OXA1L, NUDT12, NGDN, TRAF3IP2, NUDC, MRPS7, ABLIM1, AUP1, SCML2, SPECC1L, LGALS1, TRERF1, RLIG1, LZTS2, CAPZA1, MRPL48, ZNF592,
LLPH, NSMCE2, DDX24, GNL3L, MSI1, PLCB2, ZC3H10, PPIC, MAN2A1, PHF20, COBLL1, VILL, ATXN10, STXBP2, GPHRB, LIN37, USP54, WDR45B, SAMHD1, CDH2, PRPF31, FBXO7, ATG4A, PIEZO1, UBE2N,
TMEM43, HNRNPU, MRPL47, NEDD1, CHTOP, PDHA1, FRMD8

Gene list: KYM1_SOFT_TISSUE
Embryonal Rhabdomyosarcoma cell line (Cancer Cell Line Encyclopedia)
Link: https://depmap.org/portal/cell_line/KYM1_SOFT_TISSUE
